# GO0043032 positive regulation of macrophage activation

Organism: Mus musculus
Source: miEAA, miRWalk GO mature

microRNAs (3):
- mmu-let-7a-5p
- mmu-let-7b-5p
- mmu-miR-1a-3p
